Set: Orbital area, ventrolateral part
Species: Mus musculus
Database: Enrichr library Allen Brain Atlas
Set type: genes expressed above or below the brain average in a brain structure
Resource: http://www.brain-map.org/

Up-regulated or higher (301):
Abcb11, Acyp1, Adam17, Adrb1, Afap1l1, Agbl3, Aipl1, Akap7, Alas2, Ambp, Ankrd1, Ankrd17, Arsi, Atad2, Bard1, Bpi, Bpifa2, Bpifb6, Btbd16, Btnl2, Bub1b, C1d, C1ORF106, C1qtnf6, C3ORF67,
C5ORF45, Calcrl, Casp4, Ccl1, Ccl5, Cct6b, Cd300c, Cd300lb, Cd300ld, Cd79b, Cd84, Cdh16, Cdhr1, Cdk15, Cdkn1a, Cdkn2a, Ceacam20, Cep170, Ces5a, Chic2, Chmp6, Ciao2a, Clcf1, Clec10a, Clec4a2,
Clec7a, Clnk, Cnga1, Cngb3, Cox15, Cpa4, Cpa5, Cpa6, Cpsf4l, Crabp1, CYP21A2, CYP2C9, Cytip, Dclre1c, Dedd, Cr2, Dmrta1, Dnmt3l, Dpep2, Dpp4, Dpys, Dusp23, Dynlt4, E4f1, Efna4,
Ehf, Entpd8, Eomes, Epcam, Eri1, Erich1, F2rl2, Fabp1, Fbln2, Fbxl7, Fcrl5, Fer1l5, Fgf23, Fgf4, Fgfrl1, Figla, Foxa3, Foxm1, Frzb, Ftmt, Fzd10, Gabrr1, Gabrr2, Gata1, Gatc,
Gdf5, Gdpd4, Ghrl, Gmpr, Gng4, Gngt1, Gnrh1, Golga4, Gp1bb, Gpr19, Gpr3, Gpr65, Gstm1, Guf1, Hexd, Hmcn1, Hnf1a, Ift74, Ikzf4, Il15ra, Il1b, Il1rl2, Il1rn, Il20rb, Il36a,
Il36b, Ing5, Kank1, Kank3, Kbtbd12, Kcnb2, Kcnh6, Kdelr2, Kel, KIAA0040, KIAA1324L, Kiss1, Krt36, Krtap15-1, Laptm5, Lipt1, Llph, Lmln, Loxl4, Lrfn3, Lrrc19, LTO1, Lypd5, Magohb, Map3k10,
Marveld2, Mctp1, Mdh1b, Med11, Mettl27, Atr, Msl3, Msln, Mst1, Mtap, Mycbp, Myh13, Myo1g, Myocd, Myot, Ncapg2, Nedd1, Neil2, Neu4, Neurog2, Neurog3, Nfkb2, Nhlh1, Nhlrc3, Nlrp9b,
Nmb, Noxa1, Npc1l1, Nphp1, Nr1h4, Nr5a1, Nudt7, Oas2, Or10a2, Or10v1, OR1L6, Or2t6, Or2v2, Or4k1, Or4k2, Or56a3, Or6k2, OR7C1, Otx1, Ovch2, Pbk, Pcdhb5, Pemt, Pkp4, Pla2g12a,
Pla2g1b, Pla2g4c, Pnma5, Pof1b, Polr2c, Pot1a, Ppara, Ppp3r2, Prdm1, Prdm6, Prom1, Prps1l1, Prr15l, Prrt4, Prss45, Ptger2, Pum1, Rab33a, Rab44, Rac2, Rapgef6, Rapsn, Rbbp9, Reg4, Ripk2,
Ripk4, Rnf183, Rorc, Rpl7l1, Rsbn1l, S100a6, S1pr3, Sack1b, Sart1, Saxo1, Sec61b, Selenov, Selp, Sema4d, Sephs1, Serpina5, Serpinb2, Serpinb7, Sim1, Six5, Slc12a1, Slc13a2, Slc22a14, Slc35f2, Slc5a8,
Slc6a19, Slc7a7, SLCO1A2, Slco4c1, Slmap, Smpx, Snapc2, Snapc5, Sox17, Sox4, Spata22, Srd5a1, TAS2R10, Tas2r131, Tatdn3, Terb1, Tfpi2, Tgm6, Tktl1, Tlr2, Tmem40, Tmem52, Tmem54, Tmprss15, Tnfrsf8,
Tnfsf13, Tph1, Tpmt, Traf4, Trim21, Trip13, Trpm1, Trpv2, Ube2e1, Ugt2a1, Upf3b, Uxt, Vax1, Vgll2, Wnt2, Ybey, Ydjc, Zbtb39, Zdhhc1, Zfp524, Zfyve21, Zkscan14, Zkscan5, ZNF43, ZNF595,
Zscan21

Down-regulated or lower (300):
A2m, Abat, ACSM2A, Adipor2, Adprhl1, Aga, Agmat, Ak8, Aldoc, Ampd2, Anapc4, Anln, Apeh, Arhgef40, Asgr1, Tat, Atg10, Atp13a4, B3galt5, Baz2b, Bet1l, Blmh, Bmp15, Btd, C11ORF54,
C15ORF61, C1ql2, C2cd2, C4ORF50, C6ORF211, C7ORF49, Cpb1, Carmil3, Cbr1, Ccdc137, Ccdc63, Ccnd3, Cct8, Cd81, Cdkn2d, Cgnl1, Ciao1, Clcn5, Clic6, Commd5, Cox16, Ctps1, Cyp26a1, Cyp26b1, Dcxr,
Dennd1b, Dgkq, Dip2c, Dmc1, Dnai7, Dpy19l4, Ears2, Ece2, Ecel1, Efcab9, Efemp2, Efhd1, Elovl1, Endod1, Engase, Entpd3, Epha1, Ephb4, Ephx3, Ets1, Exosc3, Exosc4, F10, Fam120b, Fam149a,
Fam199x, Fam20b, Fbn1, Fbn2, Fbxl18, Fgfr2, Fnta, Fntb, Folr1, Foxo4, Frrs1, Fshb, Fstl1, Fzd8, Gabrq, Galm, Galr1, Gfra4, Gins4, Glb1l2, Gltp, Gosr1, Gpr108, Gpr37, Grhpr,
Gtf2h4, Habp2, Hcn2, Ppox, Hcrtr1, Hes7, Higd1a, Hmx3, Hnf1b, Hopx, Hpn, Htr2c, Ifng, Il12rb1, Il16, Il33, Il6st, Impg1, Inpp4b, Inpp5f, Insl5, Itgb1bp1, Kcne2, Kctd5, KIAA1751,
Kif6, Krt18, Krt27, Lamb2, Lamtor2, Lat, Ldlr, Lias, Limk1, LOC100130301, Lpp, Lrrc39, Lrrc69, Ltbp3, Ly75, Mafk, Magee2, Magel2, Map3k15, Gckr, Mapk1ip1l, Marchf2, Med27, Med31, Med6,
Mef2b, Megf11, Mepe, Mex3a, Mill2, Mpnd, Mrap2, Mrpl10, Mrpl14, Mrpl35, Mrps35, Mtmr10, Mtrr, Myo1c, N4bp2, Nat1, Nat8, Ncr1, Ndufs8, Ndufv3, Nek11, Nfkbie, Nhs, Nit2, Nop53,
Nr1h3, Nts, Nuak2, Nup37, Nup43, Nxn, Ocstamp, Or4d5, Or52h1, Orc3, Otp, Pacs2, Padi6, Pakap, Pam16, Pappa2, Patl2, Pcbd2, Pdcd2, Pdk3, Pdlim2, Pgm3, Phf20, Phospho2, Pkhd1,
Pla2g7, Plaat3, Pnck, Pno1, Pnpla2, Pnpla7, Pofut2, Pomc, Pou2af1, Prkca, Prss42, Prss58, Ptafr, Ptpn18, Ptprcap, Pycr3, Qdpr, Qprt, Rabl2, Rassf6, Rbms3, Rbpms2, Rcan3, Rchy1, Rd3,
Rec8, Ret, Rhod, Rnaseh1, Rnf115, Rpn2, Rpp40, Rps24, Sdsl, Sema3b, Sirt3, Slc17a3, Slc17a6, Slc23a1, Slc27a2, Slc29a1, Slc2a5, Slc35b2, Slc43a1, Slc4a2, Slc5a3, Smpdl3b, Sncg, Sparc, Spint1,
Spint2, Srgap1, St8sia4, Stard10, Stat1, Stat5a, Stmn4, Sync, Taar9, Taf13, TAS2R4, Tbc1d7, Tbrg4, Tekt5, Timm17b, Tiprl, Tmem106c, Tmem41a, Tmprss4, Tnfrsf12a, Tppp3, Trabd, Traf5, Trim28, Tsc22d4,
Tspan6, Ttc21a, Ttll8, Ttyh2, Txlna, Ube2d2a, Ube2f, Ucp3, Unc5cl, Vat1l, Vpreb3, Washc4, Wnt2b, Yars1, Yipf2, Yipf3, Zcwpw2, Zdhhc20, Zfp423, Zfp512, Zfp521, Zfp92, Zic4, ZNF35, ZNF566
